# A101D SKIN

Organism: Homo sapiens
Source: Enrichr library Cancer Cell Line Encyclopedia
Set type: genes highly expressed in a cancer cell line relative to other lines
Resource: https://portals.broadinstitute.org/ccle/home

Genes (127):
ABCB9, ABCF2, ACP5, ADAMTS9, ANGPTL7, ANO3, ARHGEF11, ART3, ASB9, ASPA, ATG101, BAIAP2L2, BCAS3, C10orf90, CADM3, CADM4, CAPN3, CASQ2, CCDC30, CCDC70, CDK5, CECR7, CIAO1, CLEC2L, COL11A1,
CPN1, CTAG2, CUBN, DCT, DEFB124, DMRT2, DNAH9, DNAI3, ESRG, ESS2, EXTL1, FAM167B, FANCB, FDCSP, FLT1, FOXD3, FOXR2, GAS7, GBA3, GDNF, GLB1L, GPR155, H2AP, HCCAT5, IL1RAPL1,
IL24, IL37, INMT, INPP5F, KCNJ10, KDR, LINC00189, LINC00310, LINC00326, LINC00327, LINC00520, LOC100128750, LOC100190939, LOC100505727, LOC100505839, LOC100506457, LOC100507064, LOC144742, LOC401022, LOC441601, LOC541472, LOC645591, LOC93432, LZTR1, MAG,
MAGEC2, MGAM, MGC16025, MMP8, MOSMO, MRGPRX3, MRGPRX4, MRPL40, NAA11, NGFR, NOL6, PASD1, PHYHIP, PKD1L1-AS1, PKNOX2, PLA1A, PLP1, POPDC2, ROPN1, RXRG, S100A3, S100B, SDC3, SERPINA3, SERPINA5,
SERPIND1, SHC4, SLC14A1, SLC35F1, SLC39A12, SORCS1, SOX10, SOX5, SPATS1, SUFU, SYTL5, TAC1, TDRD9, TEX41, TF, THAP7, THBS2, TRAF1, TRIM51, TRMT2A, TRPM8, TRPV4, TUBA3C, UFD1, ZFP57,
ZNF280A, ZNF295-AS1
